Gene set: TG(15:0/18:4(6Z,9Z,12Z,15Z)/14:1(9Z))
Species: Homo sapiens
Database: Harmonizome dataset HMDB Metabolites of Enzymes
Link: http://www.hmdb.ca/metabolites/HMDB43662
Set type: metabolite
Association: protein-metabolite associations by manual literature curation
Measurement: association by literature curation

Genes (34):
- MGLL (monoglyceride lipase)
- CPT1B (carnitine palmitoyltransferase 1B)
- APOB (apolipoprotein B)
- MOGAT2 (monoacylglycerol O-acyltransferase 2)
- LPL (lipoprotein lipase)
- LIPG (lipase G, endothelial type)
- PNPLA4 (patatin like domain 4, phospholipase and triacylglycerol lipase)
- P4HB (prolyl 4-hydroxylase subunit beta)
- APOA1 (apolipoprotein A1)
- CD36 (CD36 molecule (CD36 blood group))
- CES1 (carboxylesterase 1)
- PNPLA3 (patatin like domain 3, 1-acylglycerol-3-phosphate O-acyltransferase)
- APOC3 (apolipoprotein C3)
- APOE (apolipoprotein E)
- LIPA (lipase A, lysosomal acid type)
- APOA4 (apolipoprotein A4)
- PNLIPRP1 (pancreatic lipase related protein 1)
- MTTP (microsomal triglyceride transfer protein)
- DGAT1 (diacylglycerol O-acyltransferase 1)
- LIPC (lipase C, hepatic type)
- PNLIP (pancreatic lipase)
- PLB1 (phospholipase B1)
- CETP (cholesteryl ester transfer protein)
- LIPE (lipase E, hormone sensitive type)
- LIPF (lipase F, gastric type)
- DGAT2 (diacylglycerol O-acyltransferase 2)
- CPT1A (carnitine palmitoyltransferase 1A)
- CPT2 (carnitine palmitoyltransferase 2)
- PNLIPRP2 (pancreatic lipase related protein 2 (gene/pseudogene))
- APOA5 (apolipoprotein A5)
- MOGAT3 (monoacylglycerol O-acyltransferase 3)
- MOGAT1 (monoacylglycerol O-acyltransferase 1)
- CEL (carboxyl ester lipase)
- SLC27A1 (solute carrier family 27 member 1)
